Gene set: TestisIntersitial
Species: Homo sapiens
Database: Enrichr library Human Gene Atlas
Set type: genes expressed above or below average in a tissue or tissue sample
Resource: http://biogps.org/downloads/

Genes (567):
ABHD1, ABHD2, ABI2, ACRV1, ACSBG2, ACTL7A, ACTL7B, ADAD1, ADAM2, ADAM29, ADAM3A, ADAM5, ADCY10, ADGB, ADO, ADORA3, AFF4, AFG1L, AGBL2, AGBL5, AHCTF1, AKAP1, AKAP12, AKAP19, AKAP3,
AKAP4, ALKBH7, ALLC, AMZ2, ANKRD53, ANKRD7, AP2B1, APH1B, APPBP2, AQP5, ARHGAP28, ARHGAP35, ARID2, ARIH1, ARL4A, ARMC12, ARMC3, ASB17, ASRGL1, ATP6V1E2, BAG6, BAZ1A, BBIP1, BBOF1, BIRC8,
BOD1, BOLL, BRAP, BRD8, BRDT, C12orf60, C1orf105, C1orf94, C20orf141, C21orf91, C3orf22, CABLES2, CABS1, CABYR, CACUL1, CALM3, CALR3, CAPZA3, CATSPER3, CATSPERG, CATSPERZ, CCDC110, CCDC136, CCDC158, CCDC171,
CCDC181, CCDC62, CCDC7, CCDC70, CCIN, CCNA1, CCNH, CCNY, CCSER2, CCT6B, CDC14A, CDC25C, CDKN3, CENPS, CEP112, CEP164, CEP43, CETN3, CFAP210, CFAP300, CFAP36, CFAP43, CFAP45, CFAP53, CFAP61,
CFAP70, CFAP90, CGRRF1, CHCT1, CHKA, CIB4, CIMIP6, CLGN, CLMN, CLPB, CMTM2, COPRS, COX7A2, CPD, CPEB2, CRAT, CREB1, CREM, CRISP2, CSNK2A2, CT62, CTAGE9, CTNNA3, CUL1, CUL3,
CUL9, CYLC2, CYP2R1, CYP51A1, DBF4, DCAF1, DDI1, DDX20, DDX3Y, DDX4, DKKL1, DMAC2L, DMRTB1, DNAAF11, DNAAF8, DNAH12, DNAH17, DNAH8, DNAI4, DNAI7, DNAJB8, DNAJC18, DNAJC28, DNALI1, DR1,
DRC1, DRC10, DRC9, DRG1, DXO, DYDC1, DYNC2I1, DYNLL2, DYNLRB2, DYNLT2, DYRK3, DYRK4, DZIP1, EFCAB11, EFCAB14, EFCAB5, EFCAB6, EFHC1, EGLN2, ELOF1, ELP5, ERICH3, ESS2, FAM135A, FAM184A,
FAM220A, FAM81B, FANCD2OS, FANK1, FBXL14, FBXO25, FBXO31, FBXO36, FEM1B, FHL5, FNDC11, FNDC8, FSCN3, FXR1, G2E3, GALNTL5, GAPDHS, GARIN1B, GARIN3, GARIN4, GARIN6, GEMIN4, GGN, GID4, GK2,
GKAP1, GLE1, GLIPR1L1, GLRX2, GPR135, GPR156, GPX4, GRK4, GSTO2, GTF2A2, GTSF1, GTSF1L, HCFC2, HERC5, HHIPL2, HMGB4, HORMAD1, HORMAD2, HSPA1L, HSPA4L, ICA1, IFT122, IFT88, IL13RA2, IL9R,
ILRUN, INPP1, INSL3, INTS6, IPO5, IQCE, IQCF1, IQCF2, IQUB, IRGC, ITCH, IZUMO4, JHY, KATNA1, KATNAL1, KATNB1, KCTD19, KDM4D, KDM5B, KHDRBS3, KIAA0586, KIAA0855, KIF21B, KIF2A, KIF2B,
KIF2C, KIZ, KLHDC10, KLHL10, KLHL12, KLK5, KPNA1, KPNA2, KPNA5, LANCL1, LANCL2, LCA5L, LDHC, LETM2, LGALS8, LINC00467, LINC00588, LL22NC01-81G9.2, LOC100288671, LOC112703, LOC120379, LOC128153, LOC136263, LOC150763, LOC202051,
LOC202134, LOC284067, LOC401565, LOC441601, LOC51622, LOC643302, LOC643597, LOC645961, LOC81691, LOC90693, LOC91614, LPIN1, LPP, LRP2BP, LRR1, LRRC18, LRRC36, LRRC46, LRRC71, LRRFIP2, LRRIQ1, LURAP1, LYPD6, LYZL4, LYZL6,
MAPK4, MARCHF10, MDH1B, MEA1, MED21, MED7, MEX3B, MGC33657, MGC48628, MLF1, MNS1, MOK, MORN5, MOSPD3, MOV10L1, MPC2, MROH7, MRPS15, MS4A14, MS4A5, MUM1, MYCBPAP, MYO9A, NADK2, NAPEPLD,
NBR1, NDUFAF3, NEDD1, NEK2, NME5, NPIPB15, NSUN4, NT5C1B, NUP155, NUP188, NUP210L, NUP98, NUTM1, OAZ3, OBSL1, ODAD2, ODF1, ODF2, OR4N3P, OR7E156P, ORAI1, OSCP1, OSER1, OXCT2, PACRG,
PAFAH1B1, PAOX, PBK, PCDH17, PCM1, PCOTH, PCYT2, PDCL2, PDE1A, PDHA2, PDXK, PEX13, PGK2, PHF7, PHKG2, PIAS2, PIBF1, PIK3R3, PILRB, PIWIL1, PLCZ1, PLSCR2, PMFBP1, PMS1, POLR3C,
POM121L9P, PPEF1, PPFIA1, PPP1R7, PPP2R1B, PPP2R3C, PPP3R2, PRKAA1, PRM1, PRM2, PRR30, PRSS54, PSMC3IP, PSME4, RAB11FIP5, RAB27B, RAB3IP, RAD51C, RAE1, RANBP2, RANBP9, RASSF8, RBM27, RFPL3S, RFX4,
RGS22, RIBC1, RIBC2, RNASE11, RNF113B, RNF114, RNF133, RNF141, RNF148, RNF151, RNF17, RNF32, ROPN1B, ROPN1L, RPGRIP1, RPS6KC1, RTKN2, RUVBL2, SAMD4A, SAXO4, SCCPDH, SCML2, SCP2D1, SEL1L2, SENP2,
SERF1A, SERPINB6, SETD9, SH3GLB1, SHCBP1L, SHOC1, SIK3, SIRPD, SLC12A6, SLC25A2, SLC26A8, SLC38A9, SLC6A16, SLMAP, SMCP, SMG7, SMG7-AS1, SNAPC1, SOCS7, SOHLH2, SOX30, SOX5, SPA17, SPACA4, SPACA9,
SPAG17, SPAG9, SPAM1, SPATA16, SPATA20, SPATA22, SPATA31H1, SPATA4, SPATA46, SPATA6, SPATA7, SPATA8, SPECC1L, SPMIP4, SPMIP5, SPMIP9, SRPK1, SRPK2, SSX1, SSX2IP, SSX3, ST6GALNAC2, STAM2, STX2, SUN5,
SUPT20H, SWT1, SYCP1, TAF9, TBC1D21, TBPL1, TCFL5, TCP11, TDRD10, TDRD6, TEKT2, TENT5D, TEX101, TEX14, TEX26, TEX30, TEX35, TEX47, THAP5, TKTL1, TMCO2, TMEM270, TNP1, TNP2, TP53TG5,
TPD52L3, TPGS2, TPP2, TPPP2, TPT1P8, TRAPPC12, TRIM13, TRIM69, TRIP12, TSBP1, TSGA10, TSKS, TSSK4, TTC23L, TTC29, TTLL2, TTLL5, TTLL9, TUBA3C, TUBA3D, TULP2, TXNDC2, UBE2N, UBQLN3, UBQLNL,
UBR5, UBTD2, ULK2, ULK4, USP32, UTRN, VRK3, WASHC3, WDR48, WDR62, WEE1, XPNPEP1, YPEL1, ZBBX, ZBTB44, ZC2HC1C, ZC3H14, ZCCHC13, ZDHHC19, ZDHHC3, ZFAND4, ZKSCAN4, ZMYND10, ZMYND12, ZNF165,
ZNF235, ZNF280B, ZNF391, ZNF415, ZNF473, ZNF507, ZNF563, ZNF567, ZNF577, ZNF596, ZNF610, ZNF683, ZNF821, ZPBP, ZPBP2, ZSCAN29, ZSCAN5A
